Organism: Homo sapiens
Source: DSigDB
Evidence: approved drug, PubChem bioassay activity

Targets (1):
- SLC6A2 (solute carrier family 6 member 2)

Compound: Novafed
